rna polymerase ii core promoter sequence-specific dna binding
Homo sapiens, Harmonizome dataset GO Molecular Function Annotations 2015

Interacting selectively and non-covalently with the regulatory region composed of the transcription start site and binding sites for transcription factors of the RNA polymerase II basal transcription machinery. (Gene Ontology, GO_0000979)

Link: http://amigo.geneontology.org/amigo/term/GO:0000979
Set type: molecular function

Genes (47):
YAP1, STAT5B, GATA3, NR4A2, NFIL3, EP300, MTF1, IRF7, STAT1, PAX6, GATA1, TAL1, STAT6, H2AZ1, PAX8, FOS, GATA6, ZNF335, TBR1, HEYL, RBPJ, HOXB3, TFAP2A, SMAD5, RUNX2,
ZNF277, MITF, SPI1, MACROH2A1, TFAP2B, RREB1, HNF4A, TP53, NLRC5, RUVBL2, MAZ, SP1, STAT5A, WBP2, SP3, SMYD3, EGR1, NFATC1, SOX8, SOX3, SMAD1, SOX11
